regulation of growth
Sus scrofa, Gene Ontology annotations

Any process that modulates the frequency, rate or extent of the growth of all or part of an organism so that it occurs at its proper speed, either globally or in a specific part of the organism's development.

Identifier: GO:0040008
Parent terms: is a regulation of biological process
Regulates: regulates growth
Child terms with annotated genes: regulation of cell growth (169); cell competition in a multicellular organism (1); regulation of growth rate (2); negative regulation of growth (99); positive regulation of growth (103); regulation of developmental growth (98)
Aspect: biological process
Evidence codes: IEA electronic annotation

Genes annotated directly (3):
- SOCS6 (suppressor of cytokine signaling 6): involved in, IEA
- DLL1 (delta like canonical Notch ligand 1): involved in, IEA
- GAP43 (growth associated protein 43): involved in, IEA

Further genes annotated to more specific terms (230):
DDX3X, BRAT1, DERL2, EDN1, EIF4G1, SEMA7A, EXOSC9, PDZD11, PHB1, GSK3A, CDC42, BMP10, DCAF1, CDKL3, CDKN1B, SMAD7, MSTN, FRZB, STK3, PPIB, PIM1, CPNE9, RFTN1, IGFBPL1, CDH2,
TGFB2, FTO, URI1, ING5, PPT1, SYT2, SEMA4D, GHSR, KIF14, LATS2, KAZALD1, CGRRF1, NEDD4L, SPAAR, MAP3K13, LAMTOR2, MT1E, ADAM17, BMPR2, KIF26A, ZP3, TNC, SYT3, SYT1, CDKN2AIP,
MAD2L2, LIN7A, H3-3A, GAS1, SIX4, SYT4, MEAF6, DSCAM, TWF2, FBP1, DUSP6, YAP1, PTCH2, LATS1, GDF2, GHRHR, ALOX15B, CAPN3, TP53, DCUN1D5, MSX1, ARMC12, RTN4R, EXOSC4, DCBLD2,
PLS1, WWC1, SFRP2, RTN4, MT3, DCSTAMP, ABHD17A, STAT5B, PLXNA3, ZFPM2, RBP4, LGI1, SMARCA4, ST7L, RACK1, TSPYL2, ENPP1, IGFBP7, ZPR1, CCN3, PML, MMP14, SUPV3L1, SLC25A33, SEMA3G,
ULK2, MYCBP2, NRP1, METTL1, BRCA1, SLIT3, ERBB4, CSF2, ULK1, CDKN2C, CDKN2D, MT1A, MTOR, TRIM32, CCDC85B, PROX1, HYAL1, SESN1, EZR, MT1C, MEF2C, RBBP7, SMAD4, ADAM15, PABIR1,
TAF9B, ZDHHC18, MAP2, ATAD3A, PSMD10, PPP1R9B, KLHL22, ADAM10, TBX20, OSGIN2, CPNE6, SLC44A4, MT1F, RIMS1, INO80, HDGFL2, GJA1, EXOSC2, MUL1, ZNF639, SFRP1, ABL1, EFNA5, BNIPL, NME6,
SOX17, CCAR2, PLAA, EPHA7, ZFYVE27, OSGIN1, RB1, VEGFA, ACTN3, TBX5, CDKN2A, SLIT2, NTN1, DACT3, ISLR2, MYOD1, CXCL16, DDX49, IGFBP2, RHOA, VIM, HRG, LIN7B, SIN3A, RERG,
MYOZ1, DIP2B, MEG3, PTPRJ, TGFB1, INHBA, STK11, LEP, CDKN1A, SOD1, EIF4G2, PPARD, RASAL1, JUP, PTK6, POU4F2, NCBP1, HYAL2, MT1D, VIL1, SH3BP4, WWC2, NOTCH1, WT1, SPHK2,
MINAR1, ACRBP, SEMA3A, IP6K2, NUBP1, PLXNA4, SESN2, DUSP10, DCUN1D3, CEP43, ACVR1B, STAT5A, SMO, ISLR, APP, JADE1, ERBB2, GOLGA4, MT2B, RPTOR, HNF4A, ACACB, MT-2B, WWC3, PPM1F,
TGFBR1, KRT17, SPHK1, GNG4, NIPBL
